Organism: Rattus norvegicus
Source: miEAA, Published expressed tissue mature

microRNAs (272):
rno-let-7a-1-3p rno-let-7a-5p rno-let-7b rno-let-7b-3p rno-let-7c-5p rno-let-7d rno-let-7d-3p rno-let-7e rno-let-7f-5p rno-let-7i rno-miR-1-3p rno-miR-1-5p rno-miR-100-5p rno-miR-101a-3p rno-miR-101b-3p rno-miR-103-3p rno-miR-106b-5p rno-miR-107-3p rno-miR-10a-5p rno-miR-10b-5p rno-miR-1188-3p rno-miR-1224 rno-miR-1249 rno-miR-125a-3p rno-miR-125a-5p
rno-miR-125b-5p rno-miR-126a-3p rno-miR-126a-5p rno-miR-127-3p rno-miR-127-5p rno-miR-128-3p rno-miR-129-1-3p rno-miR-129-2-3p rno-miR-130a-3p rno-miR-133b-3p rno-miR-134-3p rno-miR-134-5p rno-miR-135a-5p rno-miR-135b-5p rno-miR-136-3p rno-miR-136-5p rno-miR-138-5p rno-miR-139-3p rno-miR-140-3p rno-miR-140-5p rno-miR-141-3p rno-miR-142-3p rno-miR-142-5p rno-miR-143-3p rno-miR-143-5p
rno-miR-145-5p rno-miR-146a-5p rno-miR-146b-5p rno-miR-148b-3p rno-miR-150-3p rno-miR-150-5p rno-miR-151-5p rno-miR-152-3p rno-miR-153-3p rno-miR-154-3p rno-miR-154-5p rno-miR-15b-5p rno-miR-16-5p rno-miR-17-5p rno-miR-181a-1-3p rno-miR-181a-5p rno-miR-181b-5p rno-miR-181c-5p rno-miR-181d-5p rno-miR-182 rno-miR-183-5p rno-miR-185-5p rno-miR-186-5p rno-miR-188-3p rno-miR-188-5p
rno-miR-18a-5p rno-miR-191a-3p rno-miR-192-5p rno-miR-193a-3p rno-miR-194-5p rno-miR-1949 rno-miR-195-5p rno-miR-196a-5p rno-miR-199a-3p rno-miR-199a-5p rno-miR-19a-3p rno-miR-19b-3p rno-miR-200a-3p rno-miR-200a-5p rno-miR-200b-3p rno-miR-200b-5p rno-miR-200c-3p rno-miR-202-3p rno-miR-203a-3p rno-miR-204-5p rno-miR-205 rno-miR-20a-5p rno-miR-20b-5p rno-miR-21-5p rno-miR-210-3p
rno-miR-211-3p rno-miR-211-5p rno-miR-214-3p rno-miR-218a-5p rno-miR-219a-5p rno-miR-22-3p rno-miR-22-5p rno-miR-221-3p rno-miR-222-3p rno-miR-223-3p rno-miR-224-5p rno-miR-23a-3p rno-miR-23b-3p rno-miR-24-2-5p rno-miR-24-3p rno-miR-25-3p rno-miR-26a-5p rno-miR-26b-5p rno-miR-27a-3p rno-miR-27b-3p rno-miR-28-5p rno-miR-290 rno-miR-296-5p rno-miR-298-5p rno-miR-2985
rno-miR-299a-5p rno-miR-299b-3p rno-miR-29a-3p rno-miR-29a-5p rno-miR-29b-3p rno-miR-29c-3p rno-miR-29c-5p rno-miR-300-3p rno-miR-300-5p rno-miR-301a-3p rno-miR-3085 rno-miR-30a-3p rno-miR-30a-5p rno-miR-30b-3p rno-miR-30b-5p rno-miR-30c-1-3p rno-miR-30c-2-3p rno-miR-30c-5p rno-miR-30d-5p rno-miR-30e-3p rno-miR-30e-5p rno-miR-31a-3p rno-miR-31a-5p rno-miR-320-3p rno-miR-322-5p
rno-miR-323-3p rno-miR-324-3p rno-miR-324-5p rno-miR-326-3p rno-miR-327 rno-miR-328a-3p rno-miR-329-3p rno-miR-33-5p rno-miR-331-3p rno-miR-331-5p rno-miR-335 rno-miR-337-3p rno-miR-337-5p rno-miR-338-3p rno-miR-340-3p rno-miR-340-5p rno-miR-341 rno-miR-342-3p rno-miR-345-3p rno-miR-345-5p rno-miR-34a-5p rno-miR-34b-5p rno-miR-34c-5p rno-miR-352 rno-miR-3544
rno-miR-3547 rno-miR-3549 rno-miR-3558-3p rno-miR-3559-5p rno-miR-3562 rno-miR-3573-3p rno-miR-3580-3p rno-miR-3584-5p rno-miR-3588 rno-miR-3593-3p rno-miR-3593-5p rno-miR-361-5p rno-miR-362-3p rno-miR-362-5p rno-miR-365-3p rno-miR-369-3p rno-miR-369-5p rno-miR-370-3p rno-miR-374-5p rno-miR-375-3p rno-miR-376a-3p rno-miR-376a-5p rno-miR-376b-3p rno-miR-376b-5p rno-miR-376c-3p
rno-miR-377-3p rno-miR-378a-3p rno-miR-378a-5p rno-miR-379-3p rno-miR-379-5p rno-miR-380-3p rno-miR-381-3p rno-miR-381-5p rno-miR-382-3p rno-miR-382-5p rno-miR-409a-3p rno-miR-409a-5p rno-miR-410-3p rno-miR-411-3p rno-miR-411-5p rno-miR-423-5p rno-miR-425-5p rno-miR-429 rno-miR-431 rno-miR-433-3p rno-miR-434-3p rno-miR-434-5p rno-miR-450a-5p rno-miR-451-5p rno-miR-455-3p
rno-miR-466b-2-3p rno-miR-466b-3p rno-miR-466b-5p rno-miR-483-3p rno-miR-483-5p rno-miR-484 rno-miR-485-5p rno-miR-487b-3p rno-miR-493-3p rno-miR-494-3p rno-miR-495 rno-miR-496-3p rno-miR-497-5p rno-miR-499-5p rno-miR-500-3p rno-miR-505-3p rno-miR-511-3p rno-miR-532-3p rno-miR-532-5p rno-miR-539-5p rno-miR-541-3p rno-miR-541-5p rno-miR-542-3p rno-miR-542-5p rno-miR-543-3p
rno-miR-582-3p rno-miR-582-5p rno-miR-598-3p rno-miR-652-3p rno-miR-652-5p rno-miR-664-3p rno-miR-667-3p rno-miR-672-5p rno-miR-674-3p rno-miR-702-3p rno-miR-7a-1-3p rno-miR-7a-5p rno-miR-7b rno-miR-872-5p rno-miR-92a-3p rno-miR-92b-3p rno-miR-93-5p rno-miR-96-5p rno-miR-98-5p rno-miR-99a-3p rno-miR-99a-5p rno-miR-99b-5p

microRNA set: Sublingual gland
